AP2B1
Homo sapiens, Harmonizome dataset Pathway Commons Protein-Protein Interactions

adaptor-related protein complex 2, beta 1 subunit. The protein encoded by this gene is one of two large chain components of the assembly protein complex 2, which serves to link clathrin to receptors in coated vesicles. The encoded protein is found on the cytoplasmic face of coated vesicles in the plasma membrane. Two transcript variants encoding different isoforms have been found for this gene. [provided by RefSeq, Jul 2008] (NCBI Entrez Gene Database, 163)

Link: http://www.ncbi.nlm.nih.gov/gene/163
Set type: interacting protein
Association: protein-protein associations from low-throughput or high-throughput protein-protein interaction data
Measurement: association by data aggregation

Genes (2170):
AAK1, AARS1, ABCD1, ABCD3, ABCE1, ABCF1, ABI1, ABL1, ABL2, ABLIM1, ABLIM3, ABO, ABR, ACACA, ACADVL, ACAP2, ACAT1, ACBD5, ACLY, ACO2, ACOT11, ACOT13, ACOT8, ACOT9, ACOX1,
ACOX3, ACP1, ACSF2, ACSL3, ACSL5, ACSM3, ACTB, ACTBL2, ACTC1, ACTG1, ACTG2, ACTN1, ACTN2, ACTN3, ACTN4, ACTR2, ACTR3, ACVR1, ACVR1B, ACVR2B, ADAM10, ADAM28, ADAP1, ADCK1, ADD1,
ADD3, ADK, ADRB2, ADRM1, AFDN, AFF4, AFG3L2, AGFG1, AGK, AGPAT5, AGPS, AGR2, AHCY, AHNAK, AIDA, AIMP1, AIMP2, AIP, AK2, AKR1C1, AKT1, AKT1S1, ALAD, ALB, ALDH18A1,
ALDH1B1, ALDH1L2, ALDH2, ALDH3A2, ALDOA, ALPK3, ALYREF, AMPH, ANAPC5, ANAPC7, ANKFY1, ANKHD1, ANKRD11, ANO5, ANP32A, ANP32B, ANXA1, ANXA11, ANXA2, ANXA3, ANXA4, ANXA5, ANXA6, ANXA7, ANXA9,
AP1B1, AP1G1, AP1M1, AP1M2, AP1S1, AP2A1, AP2A2, AP2M1, AP2S1, AP3B1, AP3B2, AP3D1, AP3M1, AP3S1, APC, APEH, APEX1, APOB, APOBEC3C, APOE, APPL2, APRT, ARAF, ARAP1, ARAP3,
ARCN1, ARF1, ARF3, ARF4, ARF5, ARF6, ARFGEF1, ARFGEF2, ARFRP1, ARG1, ARHGAP1, ARHGAP17, ARHGAP18, ARHGAP21, ARHGAP35, ARHGAP4, ARHGAP8, ARHGDIB, ARHGEF1, ARHGEF10L, ARHGEF11, ARHGEF12, ARHGEF2, ARHGEF26, ARHGEF6,
ARHGEF7, ARL1, ARL15, ARL2, ARL5A, ARL6IP1, ARL8A, ARL8B, ARMC8, ARPC1A, ARPC2, ARPC3, ARPC4, ARPC5, ARPC5L, ARR3, ARRB1, ARRB2, ASAH1, ASCC2, ASCC3, ASF1A, ASF1B, ASNS, ASPSCR1,
ATAD1, ATAD3A, ATAD3B, ATAD3C, ATF2, ATG3, ATG5, ATG7, ATL3, ATM, ATP1A1, ATP1A2, ATP1A3, ATP1A4, ATP1B3, ATP2A1, ATP2A2, ATP2A3, ATP2B1, ATP2B2, ATP2B3, ATP2B4, ATP4A, ATP5F1A, ATP5F1B,
ATP5F1C, ATP5PO, ATP6V0C, ATP6V0D1, ATP6V1A, ATP6V1B2, ATP6V1C1, ATP6V1C2, ATP6V1D, ATP6V1E1, ATP6V1G1, ATP6V1H, ATR, ATXN10, AURKA, AURKB, AXIN1, AZI2, B3GAT3, BABAM2, BAG2, BAG6, BAIAP2, BAZ1A, BAZ1B,
BCAP29, BCAP31, BCCIP, BCLAF1, BCR, BET1, BIN1, BLOC1S1, BLOC1S2, BLOC1S4, BLOC1S5, BLOC1S6, BLVRB, BMP2K, BMPR1A, BNIP1, BOLA2, BPNT1, BRAF, BRD3, BROX, BSN, BTK, BUB1, BUB1B,
BUB3, BYSL, BZW1, BZW2, C11ORF48, C1QBP, C2CD5, CAB39, CACYBP, CAD, CADPS2, CALCOCO2, CALM1, CALR, CAMK1D, CAMK2B, CAMK2D, CAMK2G, CAMKK2, CAND1, CANX, CAP1, CAPN1, CAPN2, CAPRIN1,
CAPZA1, CAPZA2, CAPZB, CARD9, CARS1, CASK, CASP10, CAT, CAVIN1, CBL, CBLB, CBR1, CBX3, CC2D1A, CCAR1, CCDC50, CCM2L, CCND1, CCNH, CCNT1, CCT2, CCT3, CCT4, CCT5, CCT6A,
CCT7, CCT8, CD44, CD46, CD59, CD63, CD81, CD9, CDC23, CDC37, CDC42, CDC42BPB, CDC42BPG, CDC42SE2, CDC5L, CDCP1, CDH1, CDH3, CDIPT, CDK1, CDK11A, CDK12, CDK13, CDK2, CDK3,
CDK4, CDK5, CDK7, CDK9, CELF2, CENPF, CENPV, CFL1, CFL2, CHD3, CHD4, CHEK1, CHI3L1, CHLSN, CHMP1A, CHMP1B, CHMP2A, CHMP4B, CHMP5, CHMP6, CHP1, CHUK, CIB1, CIRBP, CISD2,
CKAP4, CKAP5, CLASP2, CLCN7, CLDN3, CLGN, CLIC1, CLIC2, CLIC5, CLINT1, CLK1, CLN5, CLNS1A, CLPB, CLTA, CLTB, CLTC, CNBP, CNN2, CNOT1, CNOT10, CNOT11, CNOT3, CNOT9, CNPY3,
COASY, COBLL1, COG3, COG4, COG5, COL17A1, COLGALT1, COMMD3, COMMD5, COMT, COPA, COPB1, COPB2, COPE, COPG1, COPG2, COPRS, COPZ1, COQ8A, CORO1B, CORO1C, CORO7, COXFA4, CPLX1, CPNE1,
CPNE3, CPSF1, CPSF6, CPSF7, CPT1A, CRK, CRKL, CSDE1, CSE1L, CSK, CSN2, CSNK1A1, CSNK1A1L, CSNK1D, CSNK1E, CSNK1G3, CSNK2A1, CSNK2A2, CSNK2B, CST4, CSTA, CSTF3, CTNNA1, CTNNA2, CTNNB1,
CTNND1, CTPS1, CTPS2, CTSA, CTSD, CTSH, CTTN, CUL1, CUL3, CUL4A, CUL4B, CUL5, CUX1, CXCR2, CYCS, CYFIP1, CYFIP2, CYRIA, CYRIB, CYTH1, CYTH2, CYTH3, DAB2, DAP3, DAPK3,
DARS1, DAZAP1, DBN1, DBR1, DCD, DCK, DCTN2, DCTN3, DCTPP1, DDB1, DDOST, DDR1, DDX1, DDX17, DDX18, DDX20, DDX21, DDX39B, DDX3X, DDX42, DDX47, DDX5, DDX55, DDX6, DGKE,
DGKK, DGKQ, DGKZ, DHCR24, DHCR7, DHX15, DHX16, DHX30, DHX57, DHX58, DHX9, DIAPH1, DIDO1, DIMT1, DKC1, DLAT, DLD, DLST, DNAJA1, DNAJA2, DNAJB1, DNAJB11, DNAJC13, DNAJC9, DNAL4,
DNM1, DNM1L, DNM2, DNM3, DNMBP, DNMT1, DOCK1, DOCK5, DOCK6, DOCK8, DOK1, DOK2, DOP1B, DPP3, DPYSL2, DRG1, DSC1, DSG1, DSP, DST, DSTN, DTNBP1, DTYMK, DUSP23, DUSP3,
DUT, DYNC1H1, DYNC1I2, DYNC1LI1, DYNC1LI2, DYNLL1, DYNLRB1, DYRK1A, ECPAS, ECSIT, EDC4, EEF1A1, EEF1A2, EEF1B2, EEF1D, EEF1E1, EEF1G, EEF2, EFTUD2, EGFR, EHD1, EHD4, EIF2AK1, EIF2AK4, EIF2B1,
EIF2B2, EIF2B3, EIF2B4, EIF2B5, EIF2D, EIF2S1, EIF2S2, EIF2S3, EIF3A, EIF3B, EIF3C, EIF3D, EIF3E, EIF3F, EIF3G, EIF3H, EIF3I, EIF3J, EIF3K, EIF3L, EIF3M, EIF4A1, EIF4A2, EIF4A3, EIF4B,
EIF4G1, EIF4G3, EIF4H, EIF5, EIF5B, EIF6, ELAVL1, ELMO2, ELMO3, ELP1, EMD, EMG1, EML4, ENGASE, ENO1, EPB41, EPB41L1, EPB41L2, EPB41L3, EPB41L5, EPCAM, EPHA2, EPHB1, EPHB2, EPHB4,
EPN1, EPPK1, EPRS1, EPS15, EPS15L1, EPS8, EPS8L2, EPS8L3, ERAP1, ERBB2, ERBB3, ERBIN, ERGIC1, ERGIC2, ERGIC3, ERH, ERLIN1, ERLIN2, ERRFI1, ESD, ESYT1, ESYT2, ETHE1, EWSR1, EXOC1,
EXOC2, EXOC3, EXOC4, EXOC5, EXOC6, EXOC7, EXOC8, EXOSC10, EXPH5, EZR, FABP5, FAF2, FAM120A, FANCI, FAR1, FAR2, FARSB, FASN, FAU, FBL, FBXO22, FCHO2, FCSK, FDFT1, FEN1,
FER, FERMT1, FERMT3, FGD3, FGD4, FGFR1, FIG4, FIP1L1, FKBP4, FKBP8, FLG2, FLII, FLNA, FLNB, FLNC, FLOT1, FLOT2, FMR1, FN1, FNBP1L, FNTA, FRMPD3, FRYL, FSCN1, FUBP1,
FUS, FXR1, FYN, FZD2, FZD5, G3BP1, G3BP2, G6PD, GAA, GADD45GIP1, GAK, GALC, GALE, GALK1, GANAB, GAPDH, GAPVD1, GAR1, GARS1, GART, GBA1, GBF1, GCN1, GDI2, GEMIN4,
GEMIN5, GET3, GET4, GFPT1, GFPT2, GGCT, GIGYF2, GLRX3, GLUD1, GLYR1, GM2A, GMFB, GMPS, GNA11, GNA12, GNA13, GNAI1, GNAI2, GNAI3, GNAL, GNAO1, GNAQ, GNAS, GNAT3, GNB1,
GNB1L, GNL3, GNPAT, GOLGA7, GOLGB1, GOLIM4, GOLPH3, GOLPH3L, GOLT1B, GOPC, GOSR1, GOSR2, GP1BB, GPA33, GPRC5A, GPS1, GRAMD1A, GRB2, GRIA1, GRIA2, GRIA3, GRIA4, GRIP1, GRIP2, GRIPAP1,
GRK2, GRK3, GRTP1, GRWD1, GSK3A, GSK3B, GSN, GSTK1, GSTM1, GSTM3, GSTO1, GSTP1, GSTT1, GTF2I, GTPBP1, GTPBP4, GYS1, H1-1, H1-10, H1-2, H1-5, H2AC1, H2AC19, H2AC21, H2AX,
H2AZ2, H2BC11, H2BC12L, H2BC17, H2BC9, H3C2, H4C6, HACD3, HACL2, HADHA, HADHB, HARS1, HAT1, HAUS1, HAUS3, HAX1, HBG1, HBZ, HCFC1, HCK, HDAC1, HDAC2, HDAC6, HDLBP, HEATR1,
HEATR3, HGS, HIP1, HIP1R, HIPK1, HK2, HLA-A, HLA-B, HLA-C, HLA-H, HMGA1, HMGB1, HMGB2, HNF4A, HNRNPA0, HNRNPA1, HNRNPA2B1, HNRNPA3, HNRNPAB, HNRNPC, HNRNPD, HNRNPDL, HNRNPF, HNRNPH1, HNRNPH2,
HNRNPK, HNRNPL, HNRNPM, HNRNPR, HNRNPU, HNRNPUL2, HOOK1, HOOK2, HP1BP3, HRNR, HSD17B4, HSDL2, HSP90AA1, HSP90AA2P, HSP90AA4P, HSP90AB1, HSP90AB2P, HSP90AB4P, HSP90B1, HSPA1B, HSPA1L, HSPA2, HSPA4, HSPA5, HSPA6,
HSPA8, HSPA9, HSPB1, HSPD1, HSPE1, HSPG2, HSPH1, HTATSF1, HTRA1, HTT, IARS1, IDH1, IDH2, IDI1, IDS, IFIT5, IFRD1, IGF2BP1, IGF2BP2, IGF2BP3, IGF2R, IKBIP, IKBKB, IKBKE, IKBKG,
ILF2, ILF3, ILK, ILKAP, IMMT, IMPDH2, INPPL1, IPCEF1, IPO4, IPO5, IPO7, IPO8, IPO9, IQGAP1, IQGAP2, IQGAP3, IRF9, IRS4, IST1, ITGA2, ITGA3, ITGA4, ITGA5, ITGA6, ITGAV,
ITGB1, ITGB2, ITGB4, ITGB5, ITPK1, ITPR3, ITSN1, ITSN2, IWS1, JAK1, JAK2, JUP, KANK2, KARS1, KCNAB1, KCTD12, KEAP1, KHDRBS1, KHSRP, KIAA0408, KIDINS220, KIF11, KIF1A, KIF20B, KIF2A,
KIF4A, KIF5A, KIF5B, KIF5C, KIFC1, KIT, KLC1, KLC2, KLC4, KNTC1, KPNA2, KPNB1, KRAS, KRT1, KRT10, KRT13, KRT14, KRT15, KRT16, KRT17, KRT18, KRT19, KRT2, KRT31, KRT33A,
KRT36, KRT4, KRT5, KRT6A, KRT6B, KRT7, KRT77, KRT78, KRT8, KRT80, KRT9, KTN1, LAMB2, LAMP1, LAMP2, LAMTOR3, LANCL1, LARP1, LARP4B, LARS1, LASP1, LBR, LCP1, LDHA, LDHB,
LDLRAP1, LEMD3, LEO1, LGALS1, LGALS3, LGALS3BP, LGALS4, LGMN, LGR5, LIMA1, LIMK1, LIMK2, LIN7C, LLGL2, LMAN2, LMNA, LMNB1, LMO7, LNPEP, LONP1, LPCAT1, LPCAT2, LRBA, LRCH4, LRP10,
LRP11, LRPPRC, LRRC57, LRRC59, LRRC8C, LRRFIP1, LRRFIP2, LSG1, LSM12, LSM14A, LSM6, LUC7L2, LUZP1, LYN, LYPLA1, LYPLA2, LYZ, M6PR, MACF1, MACROD1, MAD2L1, MAGED2, MALT1, MAP1B, MAP1S,
MAP2K2, MAP2K3, MAP2K4, MAP3K1, MAP3K11, MAP3K14, MAP3K2, MAP3K3, MAP3K4, MAP3K7, MAP4, MAP4K2, MAP4K5, MAPK1, MAPK13, MAPK14, MAPK3, MAPK6, MAPK7, MAPK8, MAPK8IP3, MAPK9, MAPKAPK2, MAPKAPK3, MAPRE1,
MARCKSL1, MARK2, MARK3, MARK4, MARS1, MASP1, MATR3, MCAM, MCCC2, MCM2, MCM3, MCM4, MCM6, MDH2, MDN1, MEA1, MELK, MET, MEX3C, MIF, MLEC, MLH1, MLLT1, MMP14, MMP2,
MMS19, MNAT1, MOB1A, MOB1B, MOGS, MON2, MOSPD2, MPO, MPP1, MPRIP, MRE11, MRPL13, MRPL43, MRPS23, MRPS27, MRPS28, MRPS31, MRPS34, MRPS6, MRTO4, MSH2, MSH6, MSI2, MSN, MTA2,
MTOR, MTREX, MUC13, MVB12A, MVP, MX1, MYBBP1A, MYCBP2, MYH10, MYH14, MYH9, MYL12A, MYL12B, MYL4, MYL6, MYL6B, MYO18A, MYO1A, MYO1B, MYO1C, MYO1D, MYO1E, MYO1F, MYO3B, MYO6,
MYO7B, MYOCD, MYOF, NAA10, NAA15, NAA38, NAAA, NACA, NAGLU, NAP1L1, NAPA, NAPG, NARS1, NAT10, NCAPG, NCBP1, NCK2, NCKAP1L, NCSTN, NDUFA2, NDUFA5, NDUFA9, NDUFS1, NDUFS3, NDUFV2,
NECAP2, NEDD1, NEDD8, NEK11, NEK6, NEK9, NELL1, NEU1, NEXN, NF1, NF2, NHP2, NIBAN1, NIBAN2, NIPSNAP1, NIPSNAP2, NKIRAS2, NKTR, NLK, NOB1, NOLC1, NOMO1, NONO, NOP10, NOP16,
NOP2, NOP56, NOP58, NPM1, NQO2, NRAS, NRBP1, NRDC, NSDHL, NSF, NSMCE3, NSUN2, NTPCR, NTRK1, NUAK1, NUCLEOLIN, NUDC, NUDT21, NUDT4, NUMA1, NUMB, NUP155, NUP188, NUP205, NUP210,
NUP50, NUP54, NUSAP1, NXF1, OCRL, OGDH, OGDHL, OLA1, OPLAH, OSBP, OSBPL10, OSBPL11, OSBPL3, OSBPL8, OTULINL, OXSR1, P4HB, PA2G4, PABPC1, PABPC3, PABPC4, PABPN1, PACSIN2, PAFAH1B2, PAFAH1B3,
PAICS, PAK4, PAK5, PARP1, PAWR, PCBP1, PCBP2, PCM1, PCMT1, PCNA, PCTP, PCYOX1, PDAP1, PDCD10, PDCD4, PDCD5, PDCD6, PDCD6IP, PDE4A, PDE4D, PDHA1, PDHB, PDIA4, PDIA6, PDLIM5,
PDLIM7, PDPK1, PDS5A, PDS5B, PDZD8, PELP1, PES1, PFDN2, PFKFB3, PFKL, PFKP, PFN1, PGAM1, PGAM5, PGK1, PHACTR4, PHB1, PHB2, PHF5A, PHGDH, PHKA2, PHLDA1, PHLDA2, PHLDA3, PHLDB1,
PI4KA, PICALM, PICK1, PIGK, PIGS, PIK3C2A, PIK3C2B, PIK3R1, PIK3R2, PIK3R4, PIM1, PIN1, PIP, PIP4K2C, PIP5K1C, PITPNA, PITPNB, PITPNM1, PKM, PKMYT1, PKN1, PKN2, PKN3, PLA2G4A, PLA2G4B,
PLAA, PLCB3, PLEC, PLEK2, PLEKHA1, PLEKHA2, PLEKHA5, PLEKHA7, PLEKHF2, PLEKHG3, PLEKHH1, PLIN3, PLK4, PLLP, PLOD1, PLOD2, PLS1, PLS3, PLXNB2, PMF1, PMVK, PNO1, PNP, POLD1, POLR1A,
POLR1B, POLR1C, POLR1F, POLR2C, POLR2E, POM121, POP1, POTEE, POTEKP, PPA2, PPIA, PPID, PPIH, PPL, PPM1A, PPM1B, PPP1CA, PPP1CB, PPP1CC, PPP1R12A, PPP1R7, PPP1R9B, PPP2CA, PPP2CB, PPP2R1A,
PPP2R1B, PPP2R2A, PPP3CA, PPP4R3A, PPP5C, PPP6R3, PPT1, PRAF2, PRDX1, PRDX3, PRDX6, PRKAA1, PRKAA2, PRKAB1, PRKAB2, PRKACA, PRKACB, PRKAG1, PRKAG2, PRKAR2A, PRKCA, PRKCB, PRKCD, PRKCQ, PRKCSH,
PRKD2, PRKDC, PRMT1, PRMT5, PRP4K, PRPF19, PRPF31, PRPF4, PRPF6, PRPF8, PRPS2, PRR4, PRRC1, PSAP, PSEN1, PSMA2, PSMA3, PSMA4, PSMA5, PSMA6, PSMA7, PSMB1, PSMB2, PSMB3, PSMB4,
PSMB5, PSMB6, PSMC1, PSMC2, PSMC3, PSMC4, PSMC5, PSMC6, PSMD1, PSMD11, PSMD12, PSMD13, PSMD14, PSMD2, PSMD3, PSMD4, PSMD6, PSMD7, PSMD9, PSME3, PSMG1, PSMG2, PSPC1, PSTPIP2, PTBP1,
PTBP3, PTGES2, PTGES3, PTGFRN, PTK2, PTK2B, PTP4A1, PTPN1, PTPN11, PTPN12, PTPN18, PTPN6, PTPN9, PTPRD, PTPRF, PTTG1IP, PUF60, PUS1, PYCR1, PYCR2, QARS, QKI, RAB10, RAB11A, RAB11B,
RAB11FIP5, RAB12, RAB13, RAB14, RAB15, RAB17, RAB18, RAB19, RAB1A, RAB1B, RAB20, RAB21, RAB23, RAB25, RAB2A, RAB33B, RAB35, RAB3GAP1, RAB3GAP2, RAB43, RAB5A, RAB5B, RAB5C, RAB6A, RAB7A,
RAB8A, RAB9A, RABAC1, RABEP1, RABL2A, RABL3, RABL6, RAC1, RAC2, RACGAP1, RACK1, RAE1, RAI14, RALA, RALB, RALY, RAN, RANBP1, RANBP17, RANBP2, RANGAP1, RAP1A, RAP1B, RAP1GDS1, RAP2B,
RAPGEF4, RARS1, RASAL3, RASL11A, RB1, RBBP4, RBBP7, RBM10, RBM12, RBM14, RBM25, RBM27, RBM3, RBM39, RBM42, RBMX, RBX1, RCC1, RCC2, RDX, REPS1, RFC1, RHEB, RHOA, RHOB,
RHOC, RHOF, RHOG, RHOT1, RHOT2, RIBC2, RIC8A, RIF1, RIGI, RIMS1, RIN1, RINT1, RIPK2, RMND1, RNF11, RNH1, RNMT, RNPEP, RNPS1, RO60, ROCK1, ROR1, ROR2, RPA1, RPA2,
RPA3, RPL10, RPL10A, RPL11, RPL12, RPL13, RPL13A, RPL14, RPL15, RPL17, RPL18, RPL18A, RPL19, RPL21, RPL22, RPL23, RPL23A, RPL24, RPL26, RPL26L1, RPL27, RPL27A, RPL28, RPL29, RPL3,
RPL30, RPL31, RPL32, RPL35, RPL35A, RPL36, RPL36A, RPL37, RPL37A, RPL38, RPL4, RPL5, RPL6, RPL7, RPL7A, RPL8, RPLP0, RPLP1, RPLP2, RPN1, RPN2, RPRD1B, RPS10, RPS11, RPS12,
RPS13, RPS14, RPS15, RPS15A, RPS16, RPS17, RPS18, RPS19, RPS2, RPS20, RPS21, RPS23, RPS24, RPS25, RPS26, RPS26P11, RPS27, RPS28, RPS29, RPS3, RPS3A, RPS4X, RPS5, RPS6, RPS6KA1,
RPS6KA2, RPS6KA3, RPS6KA4, RPS6KA5, RPS6KA6, RPS7, RPS8, RPS9, RPSA, RRAS, RRAS2, RRBP1, RRM1, RRP12, RSF1, RSU1, RTCA, RTCB, RTN3, RTRAF, RUFY1, RUVBL1, RUVBL2, S100A6, S100A7,
S100A8, S100A9, SACK1A, SACM1L, SAFB2, SAG, SAMHD1, SAP18, SAR1A, SAR1B, SARNP, SARS1, SART1, SART3, SCAMP1, SCAMP2, SCAMP3, SCAMP4, SCAP, SCARB2, SCCPDH, SCFD1, SCFD2, SCIN, SCP2,
SCRIB, SCYL1, SCYL2, SDC3, SDCBP, SDF4, SDHA, SEC16A, SEC22B, SEC23A, SEC23B, SEC24B, SEC24C, SEC31A, SEC61A1, SEC61B, SEC61G, SEC63, SEL1L, SELENBP1, SEPTIN10, SEPTIN11, SEPTIN14, SEPTIN2, SEPTIN7,
SEPTIN8, SEPTIN9, SERAC1, SERBP1, SERPINB4, SERPINB8, SERPINH1, SET, SETD3, SF1, SF3A1, SF3A3, SF3B1, SF3B2, SF3B3, SF3B4, SFN, SFPQ, SFT2D2, SFT2D3, SFXN1, SFXN3, SGK3, SGPL1, SH2D3A,
SH3BP1, SH3GL2, SH3GLB1, SH3GLB2, SHB, SHC1, SHD, SHMT2, SIGMAR1, SIK2, SIK3, SIPA1, SIRT7, SKP1, SLC1A5, SLC25A1, SLC25A11, SLC25A12, SLC25A13, SLC25A24, SLC25A3, SLC25A33, SLC25A4, SLC25A5, SLC2A1,
SLC2A14, SLC2A3, SLC30A9, SLC3A2, SLC7A1, SLC7A5, SLIRP, SLK, SMAD2, SMAD4, SMAP2, SMARCA4, SMARCA5, SMARCB1, SMC1A, SMC2, SMC3, SMC4, SMCHD1, SMU1, SMURF1, SNAP23, SNAP29, SNAP91, SNAPIN,
SND1, SNF8, SNPH, SNRNP200, SNRNP70, SNRPA, SNRPA1, SNRPB, SNRPB2, SNRPD1, SNRPD2, SNRPD3, SNRPE, SNTB2, SNU13, SNX1, SNX12, SNX13, SNX14, SNX15, SNX17, SNX2, SNX27, SNX3, SNX4,
SNX5, SNX6, SNX7, SNX8, SNX9, SOS1, SPC25, SPECC1, SPECC1L, SPEG, SPIN1, SPIN3, SPINDOC, SPR, SPRR1A, SPTA1, SPTAN1, SPTBN1, SQOR, SQSTM1, SRC, SREK1, SRI, SRM, SRP14,
SRP54, SRP68, SRP72, SRP9, SRPK1, SRPK2, SRPRA, SRRM2, SRSF1, SRSF10, SRSF11, SRSF2, SRSF3, SRSF5, SRSF9, SSB, SSBP1, SSR1, SSRP1, ST13, STAG1, STAM, STAMBPL1, STARD10, STARD5,
STARD7, STAT1, STAT3, STAT5A, STAT5B, STAT6, STAU1, STEAP3, STIP1, STK10, STK16, STK3, STK38, STK39, STK4, STOM, STOML2, STON2, STRAP, STX12, STX16, STX17, STX18, STX3, STX4,
STX5, STX7, STXBP2, STXBP3, STXBP5, SUB1, SUMO1, SUMO2, SUN2, SUPT5H, SURF4, SUSD1, SVIL, SWAP70, SYK, SYNCRIP, SYNE2, SYNGR2, SYNJ2BP, SYNPO, TAB1, TAF1, TAF15, TAGLN2, TALDO1,
TANK, TAOK1, TAOK2, TAOK3, TAP1, TAP2, TARDBP, TARS1, TBC1D1, TBC1D10B, TBC1D15, TBC1D17, TBC1D4, TBC1D9B, TBK1, TBKBP1, TCOF1, TCP1, TEC, TECR, TELO2, TENT5C, TERF2IP, TESK2, TFAM,
TFAP2A, TFG, TFRC, TGFBR1, TGFBR2, TGFBRAP1, TGM2, TGM3, TGOLN2, THAP1, THOC2, THRAP3, TIA1, TIAL1, TIMM50, TJP1, TJP2, TK1, TKFC, TKT, TLN1, TLN2, TM9SF1, TMED1, TMED10,
TMED2, TMED9, TMEM109, TMEM33, TMEM94, TMOD2, TMOD3, TMPO, TMX1, TNFAIP8, TNFRSF14, TNIK, TNK1, TNK2, TNPO1, TNPO2, TOM1, TOMM34, TOMM70, TOP1, TOP2A, TP53BP1, TP53BP2, TPD52, TPD52L2,
TPM1, TPM2, TPM3, TPP1, TPR, TPX2, TRAF2, TRAP1, TRAPPC3, TRAPPC4, TRAPPC5, TRIM24, TRIM28, TRIO, TRIP13, TRMT112, TRMT2A, TRMT6, TRMT61A, TRPV4, TRRAP, TSC1, TSG101, TSLIG3A, TSLIG3B,
TSPAN8, TTC19, TTC39B, TTC9C, TTI1, TTLL12, TTN, TUBA1A, TUBA1B, TUBA1C, TUBA3C, TUBA4A, TUBA8, TUBAL3, TUBB, TUBB1, TUBB2A, TUBB3, TUBB4A, TUBB4B, TUBB6, TUBB8, TUBGCP2, TUBGCP4, TUFM,
TXLNA, TXLNG, TXN, TYK2, TYMS, U2AF1, U2AF2, UACA, UBA1, UBA52, UBA7, UBASH3B, UBB, UBC, UBD, UBE2L3, UBE2M, UBE2N, UBE2NL, UBE2O, UBE3C, UBE4B, UBL5, UBQLN1, UBQLN2,
UBR4, UBR5, UBXN1, UCHL3, UCK2, UGDH, UHRF1, ULK3, UNC93B1, UPF1, UQCRC2, URGCP, USE1, USH1C, USO1, USP10, USP15, USP39, USP8, USP9X, USP9Y, UTP18, VAC14, VAMP3, VAMP7,
VAMP8, VAPA, VAPB, VARS1, VASP, VAV2, VAV3, VCAM1, VCL, VCP, VDAC1, VDAC2, VIM, VIPAS39, VPS11, VPS13A, VPS16, VPS18, VPS25, VPS26A, VPS28, VPS29, VPS33A, VPS33B, VPS35,
VPS36, VPS37B, VPS39, VPS45, VPS4A, VPS4B, VPS51, VPS52, VRK1, VSNL1, VTA1, VTI1A, WASF2, WASH2P, WASHC2A, WASHC2C, WASHC3, WASHC4, WASHC5, WASL, WDFY1, WDFY3, WDR1, WDR26, WDR36,
WDR6, WDR77, WEE1, WLS, WNK1, WNT5A, WRNIP1, XPO1, XPO4, XPO5, XPO7, XPOT, XRCC4, XRCC5, XRCC6, XRN2, YARS1, YBEY, YBX1, YBX3, YES1, YIF1A, YKT6, YLPM1, YTHDF1,
YTHDF2, YWHAB, YWHAE, YWHAG, YWHAH, YWHAQ, YWHAZ, ZC3H15, ZC3H18, ZC3H4, ZC3HAV1, ZFP91, ZFPL1, ZFYVE1, ZMPSTE24, ZRANB2, ZW10, ZWILCH, ZWINT, ZYX
